microRNA set: negative regulation of epithelial cell proliferation
Species: Homo sapiens
Database: miEAA, miRPathDB GO Biological process mature

microRNAs (25):
- hsa-miR-130a-3p
- hsa-miR-203a-3p
- hsa-miR-218-5p
- hsa-miR-4791
- hsa-miR-4700-5p
- hsa-miR-487b-3p
- hsa-miR-29b-3p
- hsa-miR-140-5p
- hsa-miR-155-5p
- hsa-miR-4667-5p
- hsa-miR-200c-3p
- hsa-miR-27a-3p
- hsa-miR-3201
- hsa-miR-199a-3p
- hsa-miR-182-5p
- hsa-miR-206
- hsa-miR-223-3p
- hsa-miR-146a-5p
- hsa-miR-29a-3p
- hsa-miR-21-5p
- hsa-miR-199a-5p
- hsa-miR-138-5p
- hsa-miR-205-5p
- hsa-miR-200a-3p
- hsa-miR-8089
